Organism: Canis lupus familiaris
Source: Gene Ontology annotations
Aspect: biological process
Evidence codes: IBA biological aspect of ancestor; IEA electronic annotation

Genes annotated directly (4):
- LIG4 (DNA ligase 4): involved in, IBA; IEA
- POLD3 (DNA polymerase delta 3, accessory subunit): involved in, IBA; IEA
- POLE (DNA polymerase epsilon, catalytic subunit): involved in, IBA; IEA
- POLK (DNA polymerase kappa): involved in, IEA

GO term: nucleotide-excision repair, DNA gap filling
Repair of the gap in the DNA helix by DNA polymerase and DNA ligase after the portion of the strand containing the lesion has been removed by pyrimidine-dimer repair enzymes.
Identifier: GO:0006297
Parent terms: is a DNA metabolic process; part of nucleotide-excision repair
